# GO0048147 negative regulation of fibroblast proliferation

Organism: Mus musculus
Source: miEAA, miRWalk GO mature

microRNAs (25):
mmu-miR-451a, mmu-miR-301b-3p, mmu-miR-103-3p, mmu-miR-17-5p, mmu-miR-155-5p, mmu-miR-30e-5p, mmu-miR-15a-5p, mmu-miR-190a-5p, mmu-miR-449a-5p, mmu-let-7c-5p, mmu-miR-24-3p, mmu-miR-297a-5p, mmu-miR-758-3p, mmu-miR-425-5p, mmu-miR-541-5p, mmu-miR-128-3p, mmu-miR-34b-5p, mmu-miR-137-3p, mmu-miR-709, mmu-miR-149-5p, mmu-miR-7b-5p, mmu-miR-9-5p, mmu-miR-181a-5p, mmu-miR-223-3p, mmu-miR-340-5p
